Organism: Homo sapiens
Source: Harmonizome dataset NURSA Protein Complexes
Set type: protein complex
Association: protein-protein complex associations by identification of protein in complex recovered using IP-MS
Measurement: protein complex by immuno-precipitation followed by mass spectrometry

Genes (325):
BEND3, HNRNPUL1, DNAJC2, TBC1D5, SEC16A, DPY30, HAUS3, POLR3E, MYH11, TBL1XR1, MTHFD1L, CSTA, EFTUD2, AMPD2, RPS8, CKAP5, KPNA2, API5, SART1, NHSL1, BARD1, C1QBP, HNRNPH1, POLR3B, PUM1,
RBMX, ACTL6A, RFC2, SKP1, RPS11, MTA2, ACTC1, EXOSC8, CRCP, POLR1G, WTAP, VIM, RRP1B, HCFC1, RPS27A, TRIM65, MTA1, CEP170, LYSMD2, HSPA9, TUBB3, ASF1A, GTSE1, TRIM28, EPRS1,
CCAR1, BTNL8, KIF5C, TUBAL3, GCN1, PCBP2, YWHAZ, RPS3A, ILF2, HIRA, TUBG2, MTCL1, LRCH3, RIF1, TARDBP, CHD4, POLR1C, RUVBL1, POLR3A, PCNA, GTF3C2, ARL1, OSBPL3, HNRNPC, SCRIB,
SLC4A4, VIRMA, HSPB1, BRCA1, KCTD20, TOP2A, DMAP1, HIP1R, LMNA, MAGED2, ZFC3H1, PBRM1, STAG2, GTF3C5, TUBB4B, WDR82, HNRNPD, MKI67, TUBG1, EEF1A2, TUBGCP3, RFC1, SERPING1, EXOSC10, HNRNPM,
CAPZB, GAPVD1, LIG1, RPL29, TRRAP, ACTB, POLR1F, EPB41L2, AKAP8L, ALYREF, RCN1, HSPA8, GTF2I, ARID2, H1-3, SCAF4, PKP3, YEATS2, COPZ1, PARP1, LIG3, ELOC, BRD7, ELOB, RPLP1,
RPL7, CAPZA1, TUBGCP6, ZNF148, HAUS2, CALU, H2AC8, RBMXL1, RPLP2, RPS2, MOCOS, SNRPD2, U2AF2, MDC1, PRPF8, DDB1, RFC3, ARHGEF18, DIDO1, DDX3Y, HECTD1, HNRNPH2, RFC4, TRIM21, LARS1,
RRM2, CYFIP1, TUBB6, DDX17, DDX19A, MZT2B, MATR3, HSPA1L, MTREX, KHDRBS1, DOCK8, INTS7, TPD52L2, ELF2, DDX39A, MRE11, POLD1, XRCC6, AKAP10, TUBGCP5, NHP2, HDAC1, RPS3, WDR24, HNRNPK,
GTF2IRD1, NUP153, RAVER1, EXOC1, TSC22D4, DDX52, NCKAP1, MORF4L1, EML4, SRP14, DNM2, ZNF326, ITGB1, ARHGEF2, POLR2E, INTS1, STAP2, ZIM2, DST, NONO, RAD21, RPRD2, HSPA1B, LRCH1, POLR3H,
RAD50, RBBP4, TOP2B, EXOC4, CNOT1, SMARCE1, GTF3C4, MISO1, U2AF1, HDAC2, HNRNPR, UBAP2L, SMC1A, YBX1, RPL11, RPL9, ANKRD11, NOC4L, CPSF1, SMARCC2, RPL3, TUBGCP2, FUS, BYSL, POLR3C,
TSFM, RAI1, CUL1, HNRNPU, TBL1X, TOP1, FLI1, NOLC1, TUBB, PHF14, HNRNPA1, UBN1, TUBA1B, SF3B2, AGAP1, MSH6, ALDH18A1, DOCK7, CABIN1, EXOC2, GATAD2B, SMC3, PPFIBP1, RPL8, HSPA14,
FLNA, ZMYND8, RACGAP1, H2BC10, ELOA, SNRNP200, SCAF11, TCOF1, H4C16, RUVBL2, SF3B3, ANKRD62, SP1, SMARCA4, NFRKB, HNRNPH3, PPP1CC, NPM1, TOP3A, BHLHE40, RPL7A, VCP, PPP1CB, ESCO2, ARFGEF2,
PABPC1, DDX46, NUMA1, DDX5, PCBP1, NEDD1, EIF4A1, POLR3F, EXOC3, KPNA1, CCT3, PLEKHA5, PRRC2A, EIF4A3, FANCD2, S100A9, GTF3C1, UBN2, GTF3C3, HSPA5, KDM1A, MIOS, KIF23, SPTAN1, RBM39,
NBN, EEF1G, SQSTM1, RPL12, POLDIP3, HAUS6, PPP1R10, CCAR2, HDAC3, DDX3X, CLIP2, LIMCH1, POLR3G, CCT6A, FEN1, HNRNPF, NOC3L, DDX21, PUF60, RPS4X, DSP, TUBA3E, POLR3D, SAMHD1, PHF3

Set: N2 (ESCO2)
